Organism: Homo sapiens
Source: Rat Genome Database disease ontology annotations
Evidence codes: IAGP association of genotype and phenotype

Genes annotated directly (1):
- KIR3DS1 (killer cell immunoglobulin like receptor, three Ig domains and short cytoplasmic tail 1): susceptibility, IAGP PMID:26268853

Disease: Non-AIDS-Related Kaposi Sarcoma
Identifier: DOID:9000153
Parent terms: is a Kaposi's sarcoma
